Abdominal Migraine
Homo sapiens, Enrichr library GeDiPNet 2023

Set type: genes associated with a disease
Resource: http://gedipnet.bicnirrh.res.in/

Genes (9):
- CALCA (calcitonin related polypeptide alpha)
- SUGCT (succinyl-CoA:glutarate-CoA transferase)
- LRP1 (LDL receptor related protein 1)
- TGFBR2 (transforming growth factor beta receptor 2)
- ESR1 (estrogen receptor 1)
- HTR2A (5-hydroxytryptamine receptor 2A)
- TRPM8 (transient receptor potential cation channel subfamily M member 8)
- PRDM16 (PR/SET domain 16)
- FHL5 (four and a half LIM domains 5)
